TBPL1 (TATA-box binding protein like 1)
Homo sapiens, ChEA3 tissue library, cervix

Content: genes co-expressed with the factor in samples of this tissue

Co-expressed genes (300):
ZNF697, RBM43, MIX23, SHISA2, DPF3, CCNC, ME2, LIN52, LDAF1, CASP6, KLHDC1, SLC36A3, PLAG1, USP27X, MEMO1, BCL10, SH3GL3, NEUROD1, LRAT, ZNF570, ZNF280B, ERAP2, NDUFB5, SAMD15, PPP3CA,
FAM171B, DAPL1, CDH4, KBTBD7, PIGX, RAB12, ADTRP, RND1, RAB3B, BAG4, GSKIP, TXNL1, RP4-569D19.5, NOVA1, HMGB3P24, RNF122, ZSCAN4, SLC35G5, FKBP9P1, MED15P9, TLK1, ANKS4B, GPM6B, GRIA4, CEBPZOS,
ADRB1, ZNF385D, KLHL34, NOVA2, PCDHGB6, FBXL17, RP11-266L9.1, BTBD7P1, RP11-717K11.2, SLC26A4, SPATA4, FAM124A, TRDMT1, NIFKP4, RBBP5, ZNF836, RP5-928E24.4, OR8B7P, GDF5, SIX3, CBX3P9, BCLAF1P2, PPIL6, RP11-350G24.2, KRT18P36,
CNKSR2, GAPDHP68, RP11-788M5.3, SHANK1, OR2A2, ATP5MC2P4, CT45A8, HABP2, DNAJB5P1, HTATSF1P1, IRX2, HMGN1P16, CT45A9, RPS3AP46, MYADML, RP11-638L3.4, RNF5P1, ENPP1, NMD3, ZNF688, ZNF683, RP1-203P18.1, KCNT1, NUDT4B, NUDT4P2,
ASPRV1, SHOX, TPI1P1, DOK2, RPL7AP66, SPMIP5, FOXJ1, NKX3-1, PAX5, GNRHR2P1, RPS2P45, CD3G, ELAVL3, DAW1, NTNG2, CELF4, BROX, KCNMB4, MIR9-1HG, AC083899.1, LRRC4C, SLC25A48, RP11-154D6.2, RPSAP6, RP11-475E11.9,
RP11-1021N1.1, MYO3B, ADAM5, DPP6, TRIM67, ASGR1, USF1, MIGA1, AC091493.1, PDILT, HEPACAM, UNGP1, GLDN, ZNF792, AC008686.1, RIMKLBP1, GPR35, RPL22P11, IPO8P1, RP11-820K3.2, F8A2, GCM1, TRMT5, LLNLF-187D8.1, CTD-2062F14.2,
DOK7, LANCL3, MTX1LP, AC013470.6, WBP2NL, CELF5, SERAC1, AICDA, BPNT1, DCLRE1C, CACNA1E, PAK5, MPZL3, OSTM1, C9orf78, ATP8A2, NOX4, CPEB1, ABC13-48559800H2.1, ZNF285, OPRK1, CT55, RP11-349N19.2, CRPPA, PPIAL4G,
ZNF66, KLK7, MARVELD2, KB-1980E6.2, CDKL1, RP11-313J2.1, FYTTD1, AC005086.2, MS4A10, GNPTAB, DAAM1, RP11-451G4.2, LMO3, KLHL30, RAB2B, UBTFL11, SYCE1L, LRRC27, GPLD1, HMGN1P14, HSD17B7P2, RND2, TAF13, RP11-29H23.5, PSG2,
ZNF333, ELOVL6, RP11-288C17.1, TBR1, PPID, MARVELD3, FAM234B, FGF8, FAM76A, STAG2, ITPRIPL1, SRGAP2B, CABYR, RHD, GLRA1, ZNF775, RP11-325O24.5, POU2F3, AC074141.3, HNF1B, U2AF1L4, RP11-354K4.1, PCDHGA10, TSPOAP1, RABL3,
RSRC1, ARHGAP44, SYT14, PCDH9, RAB33B, KLK2, HS3ST3B1, SUMO4, AFMID, LRRFIP1P1, GPR83, PMF1-BGLAP, EMCN, ZNF286B, TRPM8, LYPD4, AC004386.4, IL1RAPL1, ABC7-42418200C9.1, ZSWIM1, RPSAP48, TOX4, CH507-9B2.1, ITGAD, ICA1L,
AC002310.17, CCL26, GSG1L, IFT56, GNG3, ADAMTS18, CDH7, GGPS1, ZNF615, RP11-483G21.3, FIS1, AMER3, LRRC37A, LRRC19, SLC15A1, TEDDM1, SPACA7, FAM110D, AP005901.1, MS4A4E, CACNA1D, GSDMA, CCNDBP1, ZC2HC1C, ANKRD13D,
EMX2, DNAH2, ZNF483, IFT81, RP5-994D16.11, CDC42SE1, FGD5P1, NTNG1, C1orf174, PPARA, ZCCHC4, ZNF284, QDPR, ICAM2, ENOX2, APOBEC3C, PTGIR, RP11-362F19.2, SLC60A2P1, PDE11A, CTD-2521M24.13, THAP5, LPAR3, NPAS3, RIPPLY3
